Organism: Xenopus laevis
Source: Gene Ontology annotations
Aspect: molecular function
Evidence codes: IEA electronic annotation

Genes annotated directly: enables, IEA (7):
apex1.S, apex1.L, rad9b.L, rad9a.L, trex2.S, apex2.L, atrip.S

GO term: double-stranded DNA 3'-5' DNA exonuclease activity
Catalysis of the sequential cleavage of mononucleotides from a free 3' terminus of a double-stranded DNA molecule.
Identifier: GO:0008311
Synonyms: double-stranded DNA 3'-5' exodeoxyribonuclease activity
Parent terms: is a 3'-5'-DNA exonuclease activity; is a double-stranded DNA exodeoxyribonuclease activity
